# cell fate determination

Organism: Homo sapiens
Source: Gene Ontology annotations
Aspect: biological process
Evidence codes: IEA electronic annotation; ISS sequence or structural similarity; NAS non-traceable author statement; TAS traceable author statement

The cellular developmental process involved in cell fate commitment that occurs after cell fate specification, in which a cell is irreversibly committed to a cellular developmental fate which is heritable on cell division.

Genes annotated directly (9):
- NOTCH4 (notch receptor 4): involved in, TAS PMID:11823422
- DLL1 (delta like canonical Notch ligand 1): involved in, NAS PMID:11581320
- PAX2 (paired box 2): involved in, ISS
- MCL1 (MCL1 apoptosis regulator, BCL2 family member): involved in, NAS PMID:10837489
- DSCAML1 (DS cell adhesion molecule like 1): involved in, NAS PMID:12051741
- CYP26B1 (cytochrome P450 family 26 subfamily B member 1): involved in, ISS
- GATA3 (GATA binding protein 3): involved in, ISS
- JAG1 (jagged canonical Notch ligand 1): involved in, NAS PMID:9207788
- NOTCH2 (notch receptor 2): involved in, TAS PMID:9244302; IEA

Further genes annotated to more specific terms (11):
POU6F2, ISL1, POU5F1, TBX2, NTF4, IFRD1, MESP1, MEF2C, TRIM15, SOX17, KLF4

Identifier: GO:0001709
Parent terms: is a cellular developmental process; part of cell fate commitment
Child terms with annotated genes: ganglion mother cell fate determination (2); mesodermal cell fate determination (2); myoblast fate determination (1); muscle cell fate determination (2); cardiac cell fate determination (4)
